pyridoxal 5'-phosphate salvage
Candida parapsilosis CDC317, Gene Ontology annotations

Any process that generates pyridoxal 5'-phosphate, the active form of vitamin B6, from derivatives of it without de novo synthesis.

Identifier: GO:0009443
Synonyms: pyridoxal 5' phosphate salvage
Parent terms: is a pyridoxal 5'-phosphate biosynthetic process; is a metabolic compound salvage
Aspect: biological process
Evidence codes: IEA electronic annotation

Genes annotated directly (2):
- CPAR2_602630 (putative pyridoxal kinase): acts upstream of or within, IEA
- BUD16 (putative pyridoxal kinase): acts upstream of or within, IEA
